positive regulation of erythrocyte differentiation
Xenopus laevis, Gene Ontology annotations

Any process that activates or increases the frequency, rate or extent of erythrocyte differentiation.

Identifier: GO:0045648
Synonyms: positive regulation of RBC differentiation; positive regulation of red blood cell differentiation; up regulation of erythrocyte differentiation; up-regulation of erythrocyte differentiation; upregulation of erythrocyte differentiation
Parent terms: is a positive regulation of myeloid cell differentiation; is a regulation of erythrocyte differentiation
Regulates: positively regulates erythrocyte differentiation
Aspect: biological process
Evidence codes: ISS sequence or structural similarity

Genes annotated directly (1):
- ets1.S (v-ets avian erythroblastosis virus E26 oncogene homolog 1 S homeolog): acts upstream of or within, ISS
